Organism: Homo sapiens
Source: Harmonizome dataset TISSUES Text-mining Tissue Protein Expression Evidence Scores
Set type: tissue
Association: protein-tissue associations from automated text-mining of biomedical literature
Measurement: association by text-mining

Genes (1874):
ZKSCAN7, ZNF569, ZNF629, ZNF763, ZNF501, ZNF44, BCL6B, ZNF436, GTF3A, PRKN, BBOX1, HTN3, BCL6, MECOM, KLF10, ZFY, ZNF222, WT1, ZNF274, UBE2H, YIPF2, CTCF, YIPF4, ZFX, EGR1,
ZBTB16, ZNF135, YIPF1, UBE2S, PRDM9, GATA4, RAD18, PLAGL2, UBE2D2, CBL, ZFP36, CHFR, LGALS4, KLF1, GLI1, ZNF10, ZFP36L1, UHRF1, H3-7, ZNF2, H3-3B, H3-3A, GLI3, MZF1, GFI1,
SP1, TRIM15, YY1, MDM2, TRIM26, ZEB1, NPLOC4, ZNF41, EGR2, TRIM10, GATA6, TP53, RNF4, UBE2N, ZNF91, ZIC3, EGR4, CDC34, TRIM28, ZIC1, PRDM2, MAZ, KLF5, GTF2B, ANAPC11,
ZIC2, GATA2, ZNF81, RNF8, GLI2, GATA3, UBE2K, CNBP, ZBTB14, TRIM24, ZEB2, SIAH2, ZFPM2, ZNF318, RNF11, ING2, KLF9, SALL1, ZNF331, ZSCAN1, ING3, TMBIM4, HIVEP3, MYT1, ZC3HAV1,
ING1, BNC1, XPA, ZFPM1, TRIM25, HDAC1, RBX1, ZNF146, HIVEP1, RANBP2, TRPS1, TRIM27, ZFP36L2, CUL1, ZNF7, ZFAND5, BRCA1, RPS27, BARD1, ZNF350, EGR3, CHD3, GATA1, RNF168, ZNF266,
ZNF74, MTF1, KLF4, RGPD3, RNF31, ZC3H14, KLF11, RNF41, ZFP1, RARA, UBE2G2, CRIP1, SIAH1, TRIM9, PHF20, IL17C, BRPF1, ZNF24, CFAP20, SKP1, FEZF1, HIVEP2, ZNF202, PHF8, ZNF189,
PML, GFI1B, USP7, ZNF423, PIAS1, ZFHX3, KLF6, PLAT, FEZF2, SMARCA1, TRAF6, RNF115, ZFP57, ATRX, TRIM63, ZNF16, ZC3H12A, CNOT4, RBCK1, TRAF1, RNF19A, PEX2, PARP1, ZNF45, ZNF496,
BPTF, ZNF711, FSD1, MBNL1, KAT6A, IKZF1, ZNF212, ZNF133, ZNF3, AR, CBX5, ZFR, ZFHX4, ZNF33A, GATA5, ZNF708, PLAGL1, RNF144B, SMARCA4, PIAS2, ZRANB2, YIPF7, ZXDA, RING1, ATMIN,
PLAG1, KLF13, ZFAT, HDAC9, YIF1B, GLIS3, ZNF300, ATM, MEAF6, SNAI3, ING4, TRAF3, RLIM, RBBP6, ZNF667, SMARCA2, CAMP, ZNF804A, ZBTB32, RNF13, NR3C1, ZNF18, OSR2, APTX, ING5,
MKRN1, ZNF43, RCHY1, RNF114, ZNF587, BMI1, UBD, APLF, JUN, ZNF521, RNF7, SHH, EIF2S2, ZBTB20, RPL34, ZNF346, RNF6, NUP153, PEX12, MBNL3, KLHL2, ZNRF3, ZNF76, NOTCH1, CTCFL,
RBAK, ELOB, SF3A2, ZXDC, ZNF19, RASA1, ZNF25, BRD1, ZNF248, VPS36, ESR1, PJA1, RUNX1T1, TOPORS, ZNF253, SETDB1, SRY, EEA1, ZNF143, LYAR, EGLN2, LSM11, ZNF302, ZNF30, ZNF182,
NEIL1, ZKSCAN3, CTBP1, IKBKG, XPO1, INSM1, KDM3B, ZBTB17, MSL2, ZNF34, FAAP100, TRIM21, TAX1BP1, MLLT6, ZNF181, RLF, ZNF384, ZNF638, ZNF674, ZNF169, PCGF2, SH2D3A, NFX1, ZNF224, DPF3,
ZNF23, ZNF367, KLHL31, PEG3, TRIM8, UBE2L3, PHF3, ZMIZ1, ZNRF1, EWSR1, CDH1, REST, ANK1, ZMYM3, BCL11A, RNF10, AMFR, CTBP2, PHF6, OVOL1, PHF21A, ZNF35, ZBTB35, ZNF407, ZNF140,
SH3RF1, CREBBP, ZHX1, TRIM17, ZC3H12C, SP7, DEAF1, PLEK, CUL2, KAT7, RFFL, ZNF165, PRDM1, ESCO1, KDM1A, TAF3, SALL2, UHRF2, TRAF2, TRIM60, PEX14, DNAH8, UBE2V2, KAT6B, MRPS7,
UBA2, HOXD13, ZNF333, ZNF219, KLF3, VEZF1, TIMM22, JAZF1, PATZ1, SNAI2, RBM4, HLTF, ZC3H11A, RNF43, MORC2, ZHX3, BCOR, UBE2E3, ZFP82, KLF2, ZNF263, ZFP90, ZNF37A, RREB1, CDKN1A,
ZNF195, ZNF397, TBP, IGF2, ZNRF2, PRDM5, PPP1R12C, ZAR1L, ZNF175, SP100, ZRANB1, ZNF174, ZNF20, CBLC, ZSCAN26, ZBTB7A, ZNF256, ZSCAN16, ZNF184, IRF2BPL, AIRE, ZFP28, ZIC4, ZNF214, CPSF1,
ELOC, RUFY1, EBF1, RCOR1, RNF126, MYT1L, KLF17, ZNF121, GSTA1, ZNF215, RAG1, TSKU, ZNF217, ZNF148, GSTA3, UBE2A, TIMM10, ZBTB7B, REPIN1, GSTA4, GSTA2, GLIS2, MTF2, ZDHHC3, DNMT3B,
RNF38, YY2, ZNF469, ZMAT3, PCGF6, ZBTB5, ZNF106, TRIM55, CIZ1, PIAS4, ZKSCAN8, ZNF177, ZNF431, CUL3, MYB, CUL5, FOS, ANKFY1, UBE2E1, ZNF382, SUPT4H1, RNF20, VWF, ZNF33B, NFXL1,
TRIM40, FAAP24, PTCH1, GLIS1, KLF15, SRC, KLF16, IRF3, ZNF461, NR5A1, UBE2G1, TGFB1, JADE1, SNAI1, INS, UBA52, BCL11B, WBP4, AEBP2, CCR5, ZFP3, ZNF28, RPH3A, ZNHIT1, RNF139,
DNMT1, KAT5, FAN1, RC3H2, SIN3A, TRIM61, ZBTB7C, XIAP, ZNF207, DBF4, CUL7, SUZ12, HIC1, RAB3A, LMO2, UBE3A, ZNF470, TRIM36, ZNF117, ZNF593, ZNF599, ZNF426, KIAA1958, ZNF57, ZKSCAN2,
ZNF821, EMC2, ZFAND1, SMAD4, PCGF3, SMIM7, ZSCAN20, ZNF714, ZNF282, ZNF630, ZNF223, ZNF141, CDKN2A, CISD1, BIRC2, TAF15, TRIM31, MBNL2, H2AC11, TNF, PHF14, THAP1, POLH, UBE2M, HRAS,
ZNF277, VDR, KDM2A, RNF112, RNF40, TUT7, UIMC1, ZNF429, ZNF138, ZNF134, SPACA5B, RFPL3S, RFPL3, RFPL2, CHAMP1, PRXL2C, MTMR3, SCRT2, RUNX1, C11ORF48, ZC3H12B, KAT2B, ZIC5, MATR3, LNX1,
WIZ, DMRT1, ZNF236, MCM10, RNF14, ZNF22, H2BC26, H2BC18, H2BC9, TUT4, SALL4, TRIM69, H2BC5, ZNF320, PHF13, USP5, RFPL4A, TMEM154, RAG2, UBE2D4, SMARCA5, RIMS1, H2BC1, H4C3, H4C2,
H4C1, H4C6, H4C5, H4C4, H4C12, H4C11, H4C9, H4C8, H4C15, H4C14, CXXC5, H4C13, H4C16, TRAFD1, RNF141, ZNRF4, BAZ1B, UBE2I, CDC16, ZNF706, H2AC14, H2AC7, ZNF180, H2AC12, HDGFL1,
H2AJ, SRF, SHPRH, RPL37A, ZFP2, DIDO1, ZNF695, TRIM39-RPP21, ZNF232, MACROH2A2, H2AC17, ZNF652, TRAF7, H2AB1, H2AZ2, H2BC7, H2BC4, H2AB2, MYNN, PLG, ZNF200, CWC15, GZF1, APOBEC3G, GGH,
SALL3, MSL3, H2AC8, H2AC4, ZBTB1, BMP4, SCAND1, FAM53C, UBE2T, PRMT3, ZFHX2, ZNF26, ZNF235, PRPSAP2, PIKFYVE, ZBTB33, ZFP91, TES, PRC1, IRF2BP1, RSF1, ZNF703, RC3H1, TRAF5, MACROH2A1,
PHF11, RBBP4, ZFP42, MPEG1, E4F1, DNLZ, C4orf17, ZSCAN12, CBFA2T3, KLF7, RNF32, VPS41, MARCHF11, FHL2, ZNF425, ZNF780B, RUNX2, ZNF460, ZNF32, PCGF1, RNF121, ZNF48, BNC2, ZNF525, NCOA2,
CHD4, DAXX, EGLN3, PIAS3, ZSCAN10, TCF12, FANCA, ZNF750, HOXD9, SF3A1, DPH2, SUFU, LIM2, ZBTB38, HOXA9, TIMM9, NEDD4, DDX19B, TNFAIP3, CD4, FOXP2, ARHGAP1, UBR7, ZNF239, ZNF233,
TAL1, CUL4B, TSG101, MTA1, FMN1, CSTF1, DPF2, HBG2, METAP1, PCNA, POGZ, EGFR, ZNF639, ZNF85, LRRC15, HSPA4, ZFP64, SUMO1, ARF1, CLPP, REL, DPH3, ZNF761, ZBTB34, ZNF468,
RRM1, BMP2, UBE2E2, FN1, KLF12, TANK, RNF180, TNFRSF1B, MCM2, LUC7L2, HDAC2, ZNF415, OR13G1, RNF103, ID1, ZNF75CP, USP16, SMAD3, CYTH1, ZBTB6, NKAPL, ZCCHC12, CHN1, MCM7, MYOD1,
ZBTB10, CTNND1, POLR2I, CDC42, VAV1, OSR1, RIPK1, RNF17, KCNJ11, HOXB2, MSX2, ZNF80, USP13, ZNF334, RPL11, NANOS1, ST18, TMEM129, OCEL1, RNF212, KRABD4, H2AC20, SNAPC1, UBOX5, HNRNPU,
H2AC18, H2AC19, AGFG1, TNFRSF1A, ZNF75A, ZYX, CNTD1, AKT1, ZNF208, KDM5C, FANCD2, DCAF1, FAM170A, PRDM15, LMNA, XAF1, ADAMTS16, LIG3, ZNF271P, SPARC, ZMYM2, ARID2, VPS28, ZFP69, ZNF257,
ZBTB4, CASP3, ZSCAN4, RPL35, SUPT5H, HIC2, ZXDB, PHF5A, DCLRE1A, SLK, DNMT3L, CPEB2, ZNF664, RNF113A, PRDM16, ENY2, ZFAND2A, MID1, ZNF438, JADE3, ZNF84, ZNF649, RNF133, GTSF1, ZNF12,
ZNF627, SAE1, KDM5A, ZNF160, TRIM33, RAP1GAP, DGKG, RNF135, GSE1, ALDH18A1, TOP1, PRMT5, ZNF580, ZMYM4, MMP23B, NCOR1, KMT2A, ZNF317, ZNF394, ZSWIM1, THRA, ARFGAP2, SUMO2, UNKL, CEP43,
TRADD, KLF8, PRDM4, PEX1, RIMS2, VPS18, UTP23, LIN28B, ZNF296, ZNF606, PCLO, ZNF467, ZCCHC24, ZNF418, RNF151, ZNF449, DCP1A, L3MBTL2, MT1E, RIGI, KMT2E, OVOL2, RNF125, FNBP1L, POLR2H,
RASA3, VEGFA, MUL1, E2F6, SCRT1, PAX2, PEX10, LIF, ZC3H18, U2AF2, TRIM67, RNF122, ZFC3H1, SCAND2P, RNF169, RANBP1, SUV39H1, RASAL1, KLHL15, RAPSN, USP44, L3MBTL4, HNF4A, ZFAND6, TRMT2A,
TRIM66, ZPR1, CCND1, ZFPL1, CAPN7, IKZF2, USP3, ANKMY2, SOWAHA, ZNF335, MEX3C, ZNF433, MNX1, HGS, ILF2, FBXO11, RNASEH2A, SOX2, CLPX, MPZ, CDK7, BTBD8, TRIM2, ZNF827, ZNF641,
NAB2, ZFP30, NEIL2, RGS17, MTA2, KIF26B, ZNF383, BAX, ZNF213, PHF2, MMP10, ZNF136, RPA1, RFC5, HOXD12, DNMT3A, HDAC6, SETD2, TRIM49, CCNH, ATXN7L3, SUMO3, PSMD4, ZNF157, WRNIP1,
RGL2, FLNC, RNF130, TEX13A, ZCWPW1, LENG9, CXXC1, NEIL3, SP8, RNF186, RPL12, TRIM62, CREB1, ZDHHC8, CCNB1IP1, FKBP8, KDM2B, RBM5, AKAP8, NF1, ZNF540, TRIP6, USP29, RPS27L, RP2,
ZNF107, RBBP8, JADE2, ZC4H2, ZBTB45, ZNF480, PHF1, QRICH1, KDM3A, ZDHHC15, ERBB3, FANCI, DDX24, RYBP, THAP7, FOXRED2, MTPAP, DDB1, TRIM7, PDHX, UBR1, FGFR1, LUC7L3, RABEP1, SYVN1,
TRIML1, ZNF254, MARS2, ZFYVE21, SRSF2, GLI4, PDGFB, RB1, MKRN2, PJA2, ZNF101, CISD2, BBX, BIRC3, ZCCHC9, MARS1, TAB2, ZNF112, PHF19, NKX2-5, WDR5, ZNF875, ZNF479, ATP6AP1, ETS1,
HDAC3, SIN3B, FHL3, CHURC1, ZNF8, RNF2, GLB1, IGF1, ZHX2, NOX4, UBE2C, MARCHF10, LIG4, DPH1, FUS, TRIM32, ARFGAP1, SETD1A, TRIM47, RNF123, YAF2, CD34, BSN, GTF2H1, CPSF3,
NOTUM, SP140, PIP4P1, GPR108, VCP, CBX3, ASH2L, ZNF592, ZSCAN9, ZBTB18, MSX1, PGR, STAMBP, RIMS3, RXRA, RPL5, DGKA, TP53I11, MORC4, MEIS1, PRDM13, SMO, ZNF516, RNF166, RPAP2,
ZNF653, CBLB, CUL4A, RNF217, ZNF132, BRCA2, ZNF582, NR1D2, BDP1, CMC1, RNF182, ZSWIM5, GATAD2B, CLCA4, ZNF517, ZNF250, CHST7, CSN1S1, NSD2, ASIC1, NR0B1, ASXL1, ZBTB42, IPO7, EIF5,
DYRK1A, NOG, SPOP, DGKI, AJUBA, FUT8, GPATCH8, NSD3, PHC1, SNRNP70, TBX3, ZFP37, ZNF205, ZNF552, RPA3, TSHZ3, RELA, KPNA1, DNAI4, ZC3H7A, TASOR2, NUCLEOLIN, ZNF597, PHF23, ZNF396,
ZC3H10, UNC13B, POLR2A, ZNF385B, GUSB, ZNF446, NDUFS6, NANOG, SAP30, SLC35C1, HSF2BP, CBX1, LSM12, NKX2-1, BIRC7, ADAMTS14, ALPP, TNP2, RBM22, ZBTB21, ZNF746, ZNF622, WDR46, ASAP2, NGF,
UBE2B, ZNF689, CRIPAK, ZSCAN31, TRIM5, APPL1, INTS12, CLCA2, CDC23, SMURF2, ZNF264, RNF167, UBE2J2, MID2, TBX5, PCNT, SNAPC2, MGAM, XRCC1, HNRNPF, IL3, GTF3C1, PRMT2, VCPIP1, SGPL1,
CBLL2, CRK, USP15, RPL37, RARB, LETM2, LGR4, SYTL3, MEX3B, RNF148, CD3D, DZIP1, TRIM44, BIRC5, OR4C6, RNF32-DT, POU5F1, PCCA, PLK1, CNPY4, KAT14, ZKSCAN4, NUMB, CDK2, PDGFA,
ZBTB3, CDKN1C, ADAP1, JMJD1C, BAP1, LIMCH1, RNF39, KDM1B, CXXC4, NOAZFP, ZKSCAN5, RAD52, RBPJ, RNF111, XRN1, ZAR1, UBA3, IKZF3, QRSL1, SLC9A7, MTBP, GATAD1, HELZ, ZMYND8, ZNF252P,
BIRC6, ZNF234, CUL9, PPP1CA, RND2, FBXW8, RPS2, RGPD1, PDZRN4, PARG, FGD3, RUBCNL, SERGEF, RET, FRA10AC1, HSP90AA1, TRIM39, SCNM1, ZMYND19, THAP11, COP1, LDB1, CASZ1, PEX13, NXF1,
MAP4K5, CSNK2A1, ZBED4, ASXL2, TRIM3, CENPL, PEX3, DISC1, SGSM2, BCR, LPP, BGLAP, SKAP2, SLC35A1, SIK3, PHF20L1, SETD7, PEX6, CRP, STAT3, ZC3H12D, SLC25A17, PPP1R7, ZNF445, PSMB1,
FGF8, IARS2, THAP12, ELOA, CBFA2T2, MMP7, LRMDA, CENPC, MBIP, TRIM13, TRIM16, KIN, PHF10, PGAP1, TIGD1, MSTN, ALPG, PRDM12, ALPL, RNF138, SMYD1, POLI, SAC3D1, NTPCR, LTBR,
TRIM54, RAI1, COL6A2, WWP1, SMARCE1, ZCRB1, ZNF14, ZNF251, SRSF3, ZBED3, GSDMD, LCK, CHAF1A, HEY1, SOX4, BAZ2A, ZIM3, ELAVL1, DDIAS, BAIAP3, ZBTB24, TRIM41, MYEF2, CCNA2, PTH,
MYC, ZBTB8A, RAC2, RFC3, RBM4B, KLHL7, ZNF345, SMAD1, MCOLN1, ZNF284, TRIM29, DYNLL1, LRRC41, CCP110, DICER1, MXD1, SPRY1, POU3F2, HOMEZ, RAD51, RAC3, TAS2R50, CLCA1, RNF5, FNBP1,
ABHD2, DLGAP1, CNTLN, POLD1, RAC1, SRFBP1, HNRNPA1, TMEM185A, IKBKB, NFYA, RFC4, FBN2, NR2C2, PLAU, MCF2, MYOG, U2AF1, METAP2, REM1, RBMY1F, SMURF1, CRX, GTF2IRD2, MAPK8, TRERF1,
ZFYVE16, PPP1R11, CLPS, VSX1, ARL3, MECP2, RBM6, HNRNPK, DIABLO, RO60, SLC38A4, PRDM10, ZDBF2, NHS, IER2, KCMF1, HDAC7, PIM1, ZACN, ZFAND3, TTC4, HINFP, DMD, TIMM23, PPARG,
TIPARP, SFN, PCF11, RAB33B, DTX3L, FHL1, ZNF324, CMAHP, NFYB, EP300, SRRT, RMDN2, ASAP3, TIMM8A, HDAC4, CD40, HLA-F, HCG4P11, LAX1, RGPD5, RGPD6, RNF24, CDC7, NUP98, SLC4A4,
CDA, MCM8, WDFY1, NACC1, PYGO1, NKX2-2, F2, SYT15, KIF22, RBM14, SPRY2, SPACA5, ZNF536, BANF1, CPSF4, TRIM4, EIF3B, DLL1, RCN2, MORC3, GGN, SERPINE1, CLINT1, TRIM11, SUPT16H,
EZH2, NEDD8, FOXM1, CST7, SKP2, DPH5, FOXP1, THRB, DNAJC19, BRAP, CRIP2, CTBS, OR6C3, CNOT6L, ATP6AP2, LRPAP1, CFAP90, RNF152, ZDHHC13, FBXO32, PCGF5, XRCC4, ZNF451, RAD50, YPEL1,
LATS1, CREBL2, SOX9, WBP11, UPF1, TFAP2A, RNASE1, RASSF9, IL2RG, RAB1A, ZNF197, ISL1, THAP5, TCF20, WDFY3, EDF1, SNCAIP, MMP11, CXCL1, STRN3, PHAX, SHARPIN, FEZ1, GDNF, CYS1,
LHX3, PDCD2, CCNC, PABPN1, ZNF830, ZNF304, BBS1, SACS, PYGO2, HSCB, TST, CT47A9, HMG20A, COL6A3, RNF26, RAB38, UNC13A, TCF4, ID3, GLYATL1, RPL3, SH3RF2, YPEL3, ASXL3, OTUB1,
PRPF3, REN, POLD3, RNF19B, FGF10, ZGLP1, PPP1R10, MDM4, EIF2S3, VPS11, RAB9A, TTN, LSM4, IGF1R, LTF, MAVS, STAM, HIRA, UBA1, EGOT, DYNLL2, EPYC, FGF4, DUT, ATF2,
PAK1IP1, CCNT1, BCL9, KRAS, STPG1, KCNV1, PRPF19, FANCC, MYOZ1, PRKD3, PITX2, FSCN1, ZDHHC21, HIPK3, KDM6A, TET2, KDM5B, MYF5, SYMPK, ZNF71, SH2D3C, WIPI2, ERV3-1, LEF1, MYCL,
TRIM6-TRIM34, IHH, TRIM34, DUSP5, GRAMD4, ARG2, RFPL1, MICAL1, BTBD1, ARL2, CCNB1, JARID2, EME1, TWIST1, CARD16, NPTX2, ERBB2, IRF7, CIRBP, KMT2B, ERH, MED31, HSPA8, SEC61A1, KCNIP1,
MAGEB4, BRF1, AGPAT3, H2AX, HHIP, GIT2, TCF3, HBA2, RNF34, NME2, PEX11B, CDK1, COL6A1, CCNK, NME1-NME2, RNF128, TERT, HNMT, HOXD10, RPS27A, ARF6, EDC4, ZMIZ2, PABPC1, RBMY1J,
TRIM37, BTBD2, FIZ1, RSPO4, KCTD1, KMT5A, LRWD1, APOC3, TCEA2, RPS19, SNRPA, PPIE, TERF2IP, NUP214, DAB2, CRBN, LCE3B, RBM39, MCM6, TMPRSS11D, NCR3, ZNF267, TRAIP, RPL36, RNF146,
TBX1, SMAD6, TAOK3, DMRTA2, NPPA, FBXO45, STAT5B, ST13, DRAP1, NR2E3, RIMS4, DPF1, PXN, CDCA2, SOD1, VHL, SMAD2, PNISR, VASP, FOXJ3, HMGN1, CACNA1C, FRG2, MARCHF2, LNX2,
RNF216, TICAM2, TOP3A, GDF5, HAND2, CELF1, KATNA1, KCTD7, MLLT1, WT1-AS, CYP26B1, FNDC3A, AGO1, SPTB, AMD1, ARFGAP3, CANX, FAM120C, NHLRC1, ARL2BP, CAND1, GYPA, YARS1, MEGF9, DNAJA1,
HEY2, GPR107, FOXE3, SSR3, STAU1, C1GALT1C1, VEPH1, NRAS, ALK, ALB, RFC2, NBPF1, TFRC, RAD54L2, DTNBP1, RPL31, PRKD2, RFC1, GRB2, PBRM1, FOXO1, PRPSAP1, FMR1, USP39, SFTPC,
PAX1, MEFV, AMELY, RWDD3, HUWE1, VSX2, LHX1, FBXW7, HNRNPDL, PRPF6, SYTL4, ALG12, ANKRD27, CDK4, BMP7, NUP62, ACTG1, TSC2, ENDOG, AMELX, RPS28, MYLIP, DERL1, TSHB, CELSR3,
PMP22, ERCC3, COPS2, PEX26, AATF, AMH, MTUS1, SEPTIN5, ANKLE2, PHACTR3, NXNL1, SRP14, NANOS3, SIVA1, DTX3, LIG1, BMPR1A, CIDEB, DLG3, FLT3, ODF1, CBX8, HOXA13, NFRKB, PRDM8,
DEGS1, CD8B2, DNAJC7, FGF1, KLHL20, PRG1, ACTR1A, IER3, CTNNB1, MPHOSPH9, ZPBP2, NPM1, SNTA1, NSMF, DLG4, CDK9, CRKL, MEX3D, PI3, GRAP2, HBB, GAS1, MMP3, BAG1, PAX6,
BTRC, HNRNPC, LORICRIN, MOAP1, ADAMTS2, JDP2, RANGAP1, MMP2, NFAT5, SAFB, GEMIN7, RHO, NANOS2, MNAT1, ROS1, ANAPC1, CEBPD, SMARCD2, CASP8, GFUS, WEE1, SPSB4, MYH6, IDH1, DNAAF11,
OGG1, RASD1, ALKBH2, FOXRED1, ARHGEF18, FBXO17, PEX5L, ARIH2, TNNC2, PRP4K, FARSA, MAPK15, AHR, GRB10, NUTF2, FANCE, CASP7, GZMM, PHRF1, NFYC, TLK1, MAST4, RBM25, GRHL1, ILKAP,
MICALL2, EVX2, ASH1L, TIMM17A, PALS1, SULF1, BMPR1B, ERG, ALDH1A2, SGCA, FAT1, DUSP6, GREM2, MYOCD, FKBP1A, TNC, MEF2C, RELN, LAMP1, TGFB2, HOXA2, FBXW4, SIX3, ARHGAP9

Gene set: hand
1. The terminal part of the vertebrate forelimb when modified, as in humans, as a grasping organ. 2. A part serving the function of or resembling a hand as the hind foot of an ape or the chela of a crustacean. (BRENDA Tissue and Enzyme Source Ontology, BTO_0004668)
